General transcription factor IID complex subunits (TAF)
Homo sapiens, HGNC gene groups

Transcription factor II D (TFIID) is one of several general transcription factors that make up the RNA polymerase II preinitiation complex. RNA polymerase II holoenzyme is a form of eukaryotic RNA polymerase II that is recruited to the promoters of protein-coding genes in living cells. It consists of RNA polymerase II, a subset of general transcription factors, and regulatory proteins known as SRB proteins. Before the start of transcription, the transcription Factor II D (TFIID) complex binds to the TATA box in the core promoter of the gene. References: PMID:27007846.

Identifier: HGNC group 1878
Parent terms: subgroup of General transcription factors (GTF)

Members (14):
TAF12, TAF5, TAF6, TAF8, TAF7, TAF9, TAF3, TAF10, TAF4, TBP, TAF1, TAF13, TAF2, TAF11
